Compound: PD231733
Species: Homo sapiens
Database: Probes & Drugs

Targets (15):
- ALDH1A1 (aldehyde dehydrogenase 1 family member A1): biochemical pActivity 5.1
- ALOX12 (arachidonate 12-lipoxygenase, 12S type): biochemical pActivity 4.5
- ALOX15 (arachidonate 15-lipoxygenase): biochemical pActivity 5.5
- CASP1 (caspase 1): biochemical pActivity 4.5
- CASP7 (caspase 7): biochemical pActivity 4.5
- FBXO3 (F-box protein 3): biochemical pActivity 5.3
- FFP: biochemical pActivity 5.15
- FTL (ferritin light chain): biochemical pActivity 4.4
- HPGD (15-hydroxyprostaglandin dehydrogenase): biochemical pActivity 4.45
- HSD17B10 (hydroxysteroid 17-beta dehydrogenase 10): biochemical pActivity 5.5
- IMPA1 (inositol monophosphatase 1): biochemical pActivity 4.85
- KDM4E (lysine demethylase 4E): biochemical pActivity 4.9
- LEF: biochemical pActivity 5.2
- MAPT (microtubule associated protein tau): biochemical pActivity 4.75
- TGR: biochemical pActivity 4.3
